regulatory region DNA binding (GO:0000975)
Saccharomyces cerevisiae, YeastEnrichr library GO Molecular Function 2018

Set type: genes annotated to a Gene Ontology molecular function

Genes (14):
CTK1, RSC9, SWI1, PAH1, SGV1, CHD1, ARG80, BRE2, TEC1, TAF2, ISW1, TAF9, MCM1, TAF7
